decreased interferon-alpha secretion
Mus musculus (genes given as human orthologs), Harmonizome dataset MPO Gene-Phenotype Associations

decrease in the production or release of one of the type I interferons produced by peripheral blood leukocytes or lymphoblastoid cells that has antiviral activity and activates natural killer cells and B cells (Mammalian Phenotype Ontology, MP_0008563)

Link: http://www.informatics.jax.org/searches/Phat.cgi?id=MP:0008563
Set type: phenotype
Association: gene-phenotype associations from phenotyping studies of knockout mice
Measurement: association by various assays depending on phenotype

Genes (23):
PELI1, IRAK1, MYD88, CXCL6, TLR9, IRF7, MAPK14, AZI2, PACSIN1, IFIH1, MAP3K8, RSAD2, IRF1, IRF9, IRF5, UNC93B1, IRAK2, MAVS, IFNAR2, IRAK4, IFNAR1, DHX58, FLT3
